mitotic DNA replication
Homo sapiens, Harmonizome dataset GO Biological Process Annotations 2023

Link: http://amigo.geneontology.org/amigo/term/GO_1902969
Set type: biological process
Association: gene-biological process associations from curated gene annotations
Measurement: association by literature curation

Genes (11):
- RECQL5 (RecQ like helicase 5)
- GINS3 (GINS complex subunit 3)
- LIG1 (DNA ligase 1)
- MCM3 (minichromosome maintenance complex component 3)
- MCM6 (minichromosome maintenance complex component 6)
- MCM4 (minichromosome maintenance complex component 4)
- MCM2 (minichromosome maintenance complex component 2)
- CDC45 (cell division cycle 45)
- GINS1 (GINS complex subunit 1)
- TK1 (thymidine kinase 1)
- POLA1 (DNA polymerase alpha 1, catalytic subunit)
